pi3p
Homo sapiens, Harmonizome dataset GeneRIF Biological Term Annotations

Set type: biological term
Association: gene-biological term associations from literature-supported statements describing functions of genes
Measurement: association by literature curation

Genes (17):
- AP5B1 (adaptor related protein complex 5 subunit beta 1)
- FCGR2A (Fc gamma receptor IIa)
- INPP4B (inositol polyphosphate-4-phosphatase type II B)
- KCNN4 (potassium calcium-activated channel subfamily N member 4)
- MTM1 (myotubularin 1)
- MTMR14 (myotubularin related protein 14)
- MTMR6 (myotubularin related protein 6)
- MTMR9 (myotubularin related protein 9)
- NCF4 (neutrophil cytosolic factor 4)
- NOX1 (NADPH oxidase 1)
- PIK3C3 (phosphatidylinositol 3-kinase catalytic subunit type 3)
- RAB5A (RAB5A, member RAS oncogene family)
- SNX2 (sorting nexin 2)
- SNX3 (sorting nexin 3)
- SNX4 (sorting nexin 4)
- SPG11 (SPG11 vesicle trafficking associated, spatacsin)
- ZFYVE26 (zinc finger FYVE-type containing 26)
